# biotin--[biotin carboxyl-carrier protein] ligase activity

Organism: Mus musculus
Source: Gene Ontology annotations
Aspect: molecular function
Evidence codes: IBA biological aspect of ancestor; IEA electronic annotation; IMP mutant phenotype; ISO sequence orthology; ISS sequence or structural similarity

Catalysis of the reaction: ATP + biotin + L-lysyl-[protein] = AMP + diphosphate + H+ + N(6)-biotinyl-L-lysyl-[protein].

Genes annotated directly (1):
- Hlcs (holocarboxylase synthetase (biotin- [propriony-Coenzyme A-carboxylase (ATP-hydrolysing)] ligase)): enables, IMP (part of biotin metabolic process; has input biotin; directly positively regulates acetyl-CoA carboxylase activity; directly positively regulates pyruvate carboxylase activity) PMID:35385533; IEA; ISS; IBA; 1 more

Identifier: GO:0004077
Synonyms: biotin-protein ligase activity
Parent terms: is a ligase activity, forming carbon-nitrogen bonds; is a catalytic activity, acting on a protein
